microRNA set: TBC1D12
Species: Homo sapiens
Database: miEAA, miRTarBase mature

microRNAs (12):
- hsa-miR-518a-5p
- hsa-miR-103a-3p
- hsa-miR-8066
- hsa-miR-3677-5p
- hsa-miR-520g-3p
- hsa-miR-548s
- hsa-miR-4796-3p
- hsa-miR-3926
- hsa-miR-520h
- hsa-miR-527
- hsa-miR-101-3p
- hsa-miR-22-3p
